Organism: Homo sapiens
Source: GeneSigDB
Tissue: Lymphoma
Study organism: Human
Platform: Custom cDNA Array
Source paper: PMID 16081686, SuppTable21

Genes (158):
A2M, AAR2, AC091390.3, ACP5, ACTN1, ADAMTSL4, AIF1, ALDH1A1, APOE, B9D1, BTN3A2, C3AR1, CASP1, CASP4, CCDC69, CCL18, CCL2, CCL5, CCR1, CCR5, CD14, CD33, CD44, CD63, CD68,
CD81, CEBPB, CHKA, CLUL1, COL3A1, CRCP, CREG1, CSF1, CSF1R, CSF2RB, CSF3R, CST3, CTSA, CTSL, CTSS, CXCL10, CXCL9, CXCR6, CYBB, CYP1B1, CYP27A1, CYP51A1, DAB2, DAPK1, DFFA,
DPYD, ELOC, ENG, FAP, FASLG, FCER1G, FCGR1A, FCGRT, FLNA, FN1, FOXD3, FPR1, FPR2, FTH1, FTL, GAS1, GBP1, GMEB2, GNLY, GREM1, GZMA, GZMB, GZMH, HDHD5, HLA-A,
HLA-B, HLA-C, HLA-E, HLA-G, ICAM1, IFI30, IFITM1, IFITM2, IFITM3, IGF2R, IL13RA1, IL15RA, IL1R1, IL2RB, IL32, IRF1, IRS2, ITGA5, ITGB2, ITM2B, LAG3, LAIR1, LAMP1, LAPTM4A, LAT,
LCP2, LILRB1, LITAF, LRIT1, LRP10, LTB, LTBR, MARCKS, MGAT1, MMACHC, MMP2, MMP9, MRPL22, MT1H, MT2A, MYD88, NKG7, PARVB, PCDHGA12, PDGFRB, PIEZO1, PLAU, PLAUR, POSTN, PRF1,
PSMB10, PSMB9, R3HCC1L, SAT1, SDC4, SERPINE1, SLC31A2, SOD2, SPARC, STAT1, STAT4, STX11, TANC2, TAOK3, TAP1, TAP2, TCTN3, THBS1, THY1, TIMP1, TIMP2, TIMP3, TNC, TNFRSF14, TNFSF13,
TP53TG5, TRIM22, TYROBP, UGT2B10, VAC14, VAMP5, WARS1, ZNF451

Signature: Lymphoma_Tome05_357genes
SuppTable 2. Lymph node signature file
